assemblon
Homo sapiens, Harmonizome dataset COMPARTMENTS Text-mining Protein Localization Evidence Scores

Antigenically dense structures located at the periphery of nuclei, close to but not abutting nuclear membranes. Assemblons contain the proteins for immature-capsid assembly; they are located at the periphery of a diffuse structure composed of proteins involved in DNA synthesis, which overlaps only minimally with the assemblons. More than one site can be present simultaneously. (Gene Ontology, GO_0046808)

Set type: cellular component
Association: protein-cellular component associations from automated text-mining of biomedical literature
Measurement: association by text-mining

Genes (5):
CA2, GSTA3, GSTA4, GSTA2, GSTA1
